EML3 (Homo sapiens): relations recorded in curated interaction databases

EML3 interacts with AGGF1 (BioGRID) [PMID 33961781]; ATG7 (BioGRID) [PMID 33961781]; ATXN1 (IntAct/BioGRID) [PMID 32296183]; B4GALT2 (BioGRID) [PMID 33961781]; CDK1 (BioGRID) [PMID 30723163]; CDK5RAP2 (IntAct) [PMID 35709258]; CDK6 (BioGRID) [PMID 36736316]; CHCHD2 (BioGRID) [PMID 33961781]; DDIT4L (IntAct) [PMID 32296183]; DENND6A (BioGRID) [PMID 33961781]; DNAJA2 (BioGRID) [PMID 33961781]; DYNLL1 (IntAct/BioGRID) [PMID 20360068, 26496610, 33961781, 35271311]; DYNLL2 (BioGRID) [PMID 33961781, 35271311]; EML2 (BioGRID) [PMID 25740311]; FBXW5 (BioGRID) [PMID 33961781]; FTL (BioGRID) [PMID 33961781]; HAUS1 (BioGRID) [PMID 30723163]; HAUS2 (BioGRID) [PMID 30723163]; HAUS3 (BioGRID) [PMID 30723163]; HAUS4 (BioGRID) [PMID 30723163]; HAUS5 (BioGRID) [PMID 30723163]; HAUS6 (BioGRID) [PMID 30723163]; HAUS7 (BioGRID) [PMID 30723163]; HAUS8 (BioGRID) [PMID 30723163]; INSYN1 (BioGRID) [PMID 33961781].
EML3 interacts with INSYN2A (IntAct/BioGRID) [PMID 28514442]; IQCJ-SCHIP1 (BioGRID) [PMID 33961781]; KLHL34 (BioGRID) [PMID 33961781]; MAP1LC3A (BioGRID) [PMID 24067654]; NEK1 (BioGRID) [PMID 36736316]; NEK6 (IntAct/BioGRID) [PMID 17353931, 32707033]; NEK7 (IntAct/BioGRID) [PMID 26496610, 32707033, 33961781]; NEK9 (BioGRID) [PMID 36736316]; NUMA1 (BioGRID) [PMID 35271311]; PAK4 (BioGRID) [PMID 33961781]; PIPSL (BioGRID) [PMID 33961781]; PNMA2 (BioGRID) [PMID 33961781]; PRKCB (IntAct/BioGRID) [PMID 31980649]; SCHIP1 (BioGRID) [PMID 33961781]; SKAP1 (IntAct/BioGRID) [PMID 26186194, 28514442]; SKP1 (BioGRID) [PMID 33961781]; SMAD4 (BioGRID) [PMID 31932471]; SUMO2 (BioGRID) [PMID 32786267]; THAP8 (BioGRID) [PMID 33961781]; TOP3B (BioGRID) [PMID 35748872]; TRIM67 (BioGRID) [PMID 36215168]; TUBB2A (BioGRID) [PMID 33961781]; TUBB2B (BioGRID) [PMID 33961781]; TUBB4B (BioGRID) [PMID 33961781]; TUBG1 (BioGRID) [PMID 30723163].
EML3 interacts with YWHAB (IntAct/BioGRID) [PMID 28514442, 33961781]; YWHAG (IntAct/BioGRID/HPRD) [PMID 15324660, 17353931, 28514442, 33961781]; YWHAH (IntAct/BioGRID) [PMID 26496610, 28514442, 33961781]; YWHAQ (IntAct/BioGRID) [PMID 17353931, 28514442, 33961781]; YWHAZ (IntAct/BioGRID) [PMID 28514442, 33961781]; ZAR1L (BioGRID) [PMID 33961781]; ZNRD2 (IntAct/BioGRID) [PMID 28514442, 33961781].